microRNA set: embryonic organ development
Species: Mus musculus
Database: miEAA, miRPathDB GO Biological process mature

microRNAs (7):
mmu-miR-135a-5p mmu-miR-125b-2-3p mmu-miR-582-5p mmu-miR-532-5p mmu-miR-713 mmu-miR-135b-5p mmu-miR-762
